Organism: Rattus norvegicus
Source: Gene Ontology annotations
Aspect: cellular component
Evidence codes: IBA biological aspect of ancestor; IEA electronic annotation; ISO sequence orthology; ISS sequence or structural similarity

Genes annotated directly (14):
- Ahi1 (Abelson helper integration site 1): part of, ISS; ISO
- B9d1 (B9 domain containing 1): part of, ISS; IBA; ISO
- B9d2 (B9 domain containing 2): part of, ISS; IBA; IEA; ISO
- Cc2d2a (coiled-coil and C2 domain containing 2A): part of, IEA; ISO
- Cep290 (centrosomal protein 290): part of, ISO
- Kctd10 (potassium channel tetramerization domain containing 10): part of, ISO
- Mks1 (MKS transition zone complex subunit 1): part of, ISS; IBA; ISO
- Tctn1 (tectonic family member 1): part of, ISO
- Tctn2 (tectonic family member 2): part of, ISS; IBA; IEA; ISO
- Tmem107 (transmembrane protein 107): part of, ISS; IBA; ISO
- Tmem17 (transmembrane protein 17): part of, ISS; IEA; ISO
- Tmem216 (transmembrane protein 216): part of, ISS; ISO
- Tmem231 (transmembrane protein 231): part of, ISS; ISO
- Tmem67 (transmembrane protein 67): part of, IEA; ISS; ISO

GO term: MKS complex
A protein complex that is located at the ciliary transition zone and consists of several proteins some of which are membrane bound. Acts as an organiser of transition zone inner structure, specifically the Y-shaped links, in conjunction with the NPHP complex. The MKS complex also acts as part of the selective barrier that prevents diffusion of proteins between the ciliary cytoplasm and cellular cytoplasm as well as between the ciliary membrane and plasma membrane.
Identifier: GO:0036038
Synonyms: MKS module
Parent terms: is a protein-containing complex; part of ciliary transition zone
